# JOSD1

Organism: Homo sapiens
Source: miEAA, NPInter mature

microRNAs (48):
hsa-miR-1183, hsa-miR-1244, hsa-miR-132-3p, hsa-miR-141-3p, hsa-miR-16-2-3p, hsa-miR-186-3p, hsa-miR-1915-3p, hsa-miR-195-3p, hsa-miR-200a-3p, hsa-miR-2110, hsa-miR-2116-3p, hsa-miR-212-3p, hsa-miR-23a-3p, hsa-miR-25-3p, hsa-miR-296-3p, hsa-miR-302a-3p, hsa-miR-3065-3p, hsa-miR-30a-3p, hsa-miR-30b-3p, hsa-miR-30c-1-3p, hsa-miR-30d-3p, hsa-miR-30e-3p, hsa-miR-3115, hsa-miR-3135a, hsa-miR-3140-3p,
hsa-miR-3145-3p, hsa-miR-3148, hsa-miR-3166, hsa-miR-3179, hsa-miR-32-3p, hsa-miR-330-3p, hsa-miR-363-3p, hsa-miR-367-3p, hsa-miR-4271, hsa-miR-455-3p, hsa-miR-495-3p, hsa-miR-502-3p, hsa-miR-548x-3p, hsa-miR-5688, hsa-miR-587, hsa-miR-659-3p, hsa-miR-7-1-3p, hsa-miR-7-2-3p, hsa-miR-873-5p, hsa-miR-889-3p, hsa-miR-9-3p, hsa-miR-92a-1-5p, hsa-miR-92b-3p
